miR-977-3p
Drosophila melanogaster, TargetScan Fly 7.2

Method: predicted from conserved seed matches in 3' UTRs; 8mer sites are usually the strongest, then 7mer-m8 and 7mer-A1

Predicted targets whose best site is 7mer-a1 (36):
- kairos (kairos)
- Ac78C (Adenylyl cyclase 78C)
- cm (carmine)
- CG30344 (uncharacterized protein)
- CG17977 (uncharacterized protein)
- Epac (Exchange protein directly activated by cAMP)
- Atg4b (Autophagy-related 4b)
- Swim (Secreted Wg-interacting molecule)
- Hph (HIF prolyl hydroxylase)
- CG13616 (uncharacterized protein)
- CG2617 (uncharacterized protein)
- dpr11 (defective proboscis extension response 11)
- Phs (Phaser)
- CG6118 (uncharacterized protein)
- CG30389 (uncharacterized protein)
- CG16711 (uncharacterized protein)
- Csgalnact (Chondroitin sulfate N-acetylgalactosaminyltransferase)
- BBIP1 (BBSome interacting protein 1)
- para (paralytic)
- Start1 (Start1)
- tbc (trabuco)
- CG34342 (uncharacterized protein)
- Ogdh (Oxoglutarate dehydrogenase)
- CG8135 (uncharacterized protein)
- heca (headcase)
- CG9016 (uncharacterized protein)
- w-cup (world cup)
- ImpE2 (Ecdysone-inducible gene E2)
- CG15160 (uncharacterized protein)
- NFAT (NFAT nuclear factor)
- Taf4 (TBP-associated factor 4)
- futsch (futsch)
- Reps (RALBP1 associated Eps domain containing)
- Chpf (Chondroitin polymerizing factor)
- Meltrin (meltrin)
- CG34347 (uncharacterized protein)

Predicted targets whose best site is 7mer-m8 (43):
- Blimp-1 (Blimp-1)
- bol (boule)
- CG11737 (uncharacterized protein)
- CG11975 (uncharacterized protein)
- CG12912 (uncharacterized protein)
- CG15747 (uncharacterized protein)
- CG1636 (uncharacterized protein)
- CG18265 (uncharacterized protein)
- CG2258 (uncharacterized protein)
- CG3223 (uncharacterized protein)
- CG32485 (uncharacterized protein)
- CG34325 (uncharacterized protein)
- CG3744 (uncharacterized protein)
- CG42324 (uncharacterized protein)
- CG42327 (uncharacterized protein)
- CG43795 (uncharacterized protein)
- CG45088 (uncharacterized protein)
- CG46321 (uncharacterized protein)
- CG46385 (uncharacterized protein)
- CG5273 (uncharacterized protein)
- CG8500 (uncharacterized protein)
- ClC-a (Chloride channel-a)
- Cpr66Cb (Cuticular protein 66Cb)
- cpx (complexin)
- csw (corkscrew)
- Dsp1 (Dorsal switch protein 1)
- endos (endosulfine)
- ey (eyeless)
- Hr3 (Hormone receptor 3)
- Hr38 (Hormone receptor-like in 38)
- Hsp60A (Heat shock protein 60A)
- Ktl (Kctd12-like)
- msl-1 (male-specific lethal 1)
- Rab10 (Rab10)
- Rbp6 (RNA-binding protein 6)
- Rim (Rab3 interacting molecule)
- Shaw (Shaker cognate w)
- side-V (sidestep V)
- Syn1 (Syntrophin-like 1)
- tral (trailer hitch)
- Trim9 (Tripartite motif containing 9)
- trus (toys are us)
- wupA (wings up A)

Predicted targets whose best site is 8mer (31):
- CG13739 (uncharacterized protein)
- NUCB1 (Nucleobindin 1)
- Abl (Abl tyrosine kinase)
- CG4751 (uncharacterized protein)
- CG6923 (uncharacterized protein)
- raw (raw)
- Art8 (Arginine methyltransferase 8)
- CG13954 (uncharacterized protein)
- GramD1B (GRAM domain containing 1B)
- CG2017 (uncharacterized protein)
- Arl8 (ADP ribosylation factor-like 8)
- CG10338 (uncharacterized protein)
- scyl (scylla)
- wit (wishful thinking)
- CG6006 (uncharacterized protein)
- CG31688 (uncharacterized protein)
- Grip91 (Gamma-tubulin ring protein 91)
- Acn (Acinus)
- lncRNA:CR46499 (long non-coding RNA:CR46499)
- RpS26 (Ribosomal protein S26)
- Zip48C (Zinc/iron regulated transporter-related protein 48C)
- tau (tau)
- Dark (Death-associated APAF1-related killer)
- CG8066 (uncharacterized protein)
- beta4GalNAcTB (beta1,4-N-acetylgalactosaminyltransferase B)
- RhoGAP100F (Rho GTPase activating protein at 100F)
- Syt1 (Synaptotagmin 1)
- elav (embryonic lethal abnormal vision)
- mago (mago nashi)
- ab (abrupt)
- CG2865 (uncharacterized protein)
